X-linked female-restricted neurodegenerative disorder with Parkinsonism and cognitive impairment
Homo sapiens, Rat Genome Database disease ontology annotations

A Parkinsonism that occurs in females characterized by progressive parkinsonism movement abnormalities associated with variable cognitive impairment and/or psychiatric abnormalities that has material basis in heterozygous mutation in the SLC9A6 gene on chromosome Xq26.

Identifier: DOID:0070827
Synonyms: NDPACX; neurodegenerative disorder, X-linked, female-restricted, with parkinsonism and cognitive impairment
Parent terms: is a X-linked dominant disease; is a Parkinsonism; is a neurodegenerative disease; is a cognitive disorder
Evidence codes: IAGP association of genotype and phenotype

Genes annotated directly (1):
- SLC9A6 (solute carrier family 9 member A6): IAGP from ClinVar; IAGP from OMIM
